# long-day photoperiodism

Organism: Bos taurus
Source: Gene Ontology annotations
Aspect: biological process
Evidence codes: IDA direct assay

Any process that results in a change in state or activity of an organism (in terms of movement, secretion, enzyme production, gene expression, etc.) as a result of detection of, or exposure to, a day length that exceeds a particular duration known as the 'critical day length'. The critical day length varies between species. Although the term long-day is used, most species actually respond to the duration of the night, so that the response will occur when a period of darkness falls short of the number of hours defined by 24 hours minus the critical day length.

Genes annotated directly (1):
- PRL (prolactin): involved in, IDA PMID:3818461

Identifier: GO:0048571
Synonyms: response to long-day; response to short-night; short-night photoperiodism
Parent terms: is a photoperiodism
